microRNA set: CLDN10
Species: Homo sapiens
Database: miEAA, miRTarBase mature

microRNAs (8):
- hsa-miR-331-3p
- hsa-miR-3919
- hsa-miR-3925-5p
- hsa-miR-4756-3p
- hsa-miR-6810-3p
- hsa-miR-486-5p
- hsa-miR-6801-3p
- hsa-miR-6729-3p
